GO term: adenine biosynthetic process
Species: Candida parapsilosis CDC317
Database: Gene Ontology annotations
Description: The chemical reactions and pathways resulting in the formation of adenine, 6-aminopurine, one of the five main bases found in nucleic acids and a component of numerous important derivatives of its corresponding ribonucleoside, adenosine.
Identifier: GO:0046084
Synonyms: adenine anabolism; adenine biosynthesis; adenine formation; adenine synthesis
Parent terms: is a purine nucleobase biosynthetic process; is a adenine metabolic process
Aspect: biological process
Evidence codes: IEA electronic annotation

Genes annotated directly (2):
- ADE1 (phosphoribosylaminoimidazolesuccinocarboxamide synthase): acts upstream of or within, IEA
- MET6 (5-methyltetrahydropteroyltriglutamate-homocysteine S-methyltransferase): acts upstream of or within, IEA
